protein catabolic process at postsynapse
Homo sapiens, SynGO expert annotations, shown on human orthologs

Identifier: GO:0140249
Parent terms: under protein catabolic process at synapse
Child terms with annotated genes: regulation protein catabolic process at postsynapse (15)

Genes annotated directly (5):
- ADAM10 (ADAM metallopeptidase domain 10): (Intact tissue, Cultured neurons, Non-neuronal tissue, Genetic transformation, Over-expression, Antagonist / agonist, Confocal, Western blot) PMID 23083742
- CAPN1 (calpain 1): (Intact tissue, Cultured neurons, Antagonist / agonist, Antibody, Western blot) PMID 10825658; (Cultured neurons, Over-expression, Antagonist / agonist, Western blot) PMID 24285894
- CAPN2 (calpain 2): (Cultured neurons, Over-expression, Antagonist / agonist, FRET, Western blot) PMID 20089917
- PSEN1 (presenilin 1): (Intact tissue, Cultured neurons, Non-neuronal tissue, Genetic transformation, Confocal, Western blot) PMID 23083742
- PSEN2 (presenilin 2): (Intact tissue, Cultured neurons, Non-neuronal tissue, Genetic transformation, Confocal, Western blot) PMID 23083742

Further genes annotated to more specific terms (15):
NEDD4L, KLHL17, TRAF6, CYLD, UBE2V1, VHL, PLK2, PIN1, CUL3, MIB2, CBLB, UBE2N, NEDD4, TRIM3, EGLN1
